Gene set: SPT8
Organism: Saccharomyces cerevisiae
Source: YeastEnrichr library PPI Hubs BioGRID 2018
Set type: interaction partners of the named gene

Genes (85):
SGF29, RPT3, CCT5, SPT8, VMA8, RCK1, RPT5, TAF10, PFK2, GFA1, ADR1, CCT2, YGR027W-B, MOT1, TDH1, VAM6, ISW1, FAS1, ILV3, TDH2, GIS2, PRS1, DHH1, CNA1, SPT15,
GCN5, VMA1, TAF1, TAF5, CCT6, HFI1, TUB2, TRA1, SWE1, RPP2A, HSC82, UBP8, TAF4, GAL10, TAF12, RPT2, HEK2, TAF9, TOS3, NGG1, KSP1, GAL11, RPB2, UBP15, ILV5,
SRO9, SPT3, CCT7, SFI1, KCC4, SPT20, FBA1, SUS1, TAF6, RPN1, SGF73, PDR15, RPO21, SGF11, HSF1, RVB1, PUF3, ADA2, TCP1, PUF2, MPT5, HOG1, MDJ1, CMP2, CIT2,
CCT8, DIT1, IPL1, CCT3, CCR4, CLU1, IL1A, RVB2, SPT7, DST1
